# primary ciliary dyskinesia 47 and lissencephaly

Organism: Mus musculus
Source: Alliance of Genome Resources disease annotations
Evidence codes: IEA electronic annotation

A primary ciliary dyskinesia characterized by onset of recurrent respiratory infections and respiratory dysfunction caused by defective mucociliary clearance in early childhood and neurologic features, such as impaired intellectual development and central hypotonia, associated with structural brain abnormalities, most notably lissencephaly and thin or absent corpus callosum, that has material basis in homozygous mutation in the TP73 gene on chromosome 1p36. Situs abnormalities have not been reported.

Associated genes (1):
- Trp73 (transformation related protein 73): implicated via orthology, IEA based on TP73 (Hsa)

Identifier: DOID:0070760
Synonyms: CILD47; Primary Ciliary Dyskinesia 47; primary ciliary dyskinesia-47 and lissencephaly
Parent terms: is a lissencephaly; is a autosomal recessive disease; is a primary ciliary dyskinesia
